SUMOylation of RNA binding proteins
Homo sapiens, Harmonizome dataset Reactome Pathways 2024

Link: https://reactome.org/PathwayBrowser/#/R-HSA-4570464
Set type: pathway
Association: protein-pathway associations from curated pathways
Measurement: association by literature curation

Genes (47):
NUP98 SEC13 NUP37 SCMH1 AAAS NUP85 NUP50 TPR NUP155 NUP205 HNRNPK NUP43 NUP54 PHC3 NUP58 CBX4 NUP62 RNF2 UBE2I POM121C BMI1 SUMO1 PHC2 CBX2 NUP93
NUP210 PCGF2 SUMO2 NUP35 NUP153 PHC1 HNRNPC POM121 SEH1L NUP214 RAE1 NUP133 CBX8 NUP107 NUP42 NUP160 NUP188 NOP58 NDC1 RANBP2 NUP88 RING1
